Organism: Candida albicans SC5314
Source: Gene Ontology annotations
Aspect: biological process
Evidence codes: IBA biological aspect of ancestor; IEA electronic annotation

Genes annotated directly (3):
- BNR1 (Bnr1p): involved in, IBA
- MLC1 (Mlc1p): acts upstream of or within, IEA | involved in, IBA
- BNI1 (formin): involved in, IBA

Genes annotated directly: acts upstream of or within, IEA (5):
CAALFM_C401950WA CAALFM_CR01180WA COF1 RVS161 WAL1

Further genes annotated to more specific terms (1):
- IQG1 (Iqg1p)

GO term: mitotic actomyosin contractile ring assembly
Any actomyosin contractile ring assembly that is involved in mitotic cytokinesis.
Identifier: GO:1903475
Synonyms: actomyosin contractile ring assembly involved in cytokinesis after mitosis; contractile ring assembly involved in mitotic cytokinesis; cytokinesis, actomyosin contractile ring assembly involved in mitotic cytokinesis
Parent terms: is a actomyosin contractile ring assembly; is a assembly of actomyosin apparatus involved in mitotic cytokinesis
Child terms with annotated genes: mitotic actomyosin contractile ring assembly actin filament organization (1)
